Set: mitochondrial respiratory chain complex I (GO:0005747)
Species: Caenorhabditis elegans
Database: WormEnrichr library GO Cellular Component AutoRIF Predicted zscore
Set type: genes predicted for the term from their co-expression with genes already linked to it

Genes (200):
aat-5, acds-10, ace-2, acer-1, acl-7, acs-11, acs-14, acs-17, adah-1, ads-1, adss-1, adt-2, aldo-1, alh-1, alh-12, alh-4, alh-5, ampd-1, anmt-3, asb-2, asg-2, azin-1, B0303.11, bca-1, bca-2,
C04E12.4, C08F11.13, C34B4.2, C44H9.5, C46G7.2, C54D10.3, cah-3, cah-4, camt-1, catp-7, ceh-18, cex-2, clec-72, clp-1, cox-15, cpna-1, cps-6, ctl-2, cyc-2.1, cytb-5.2, D2030.2, daf-22, DH11.2, dhs-28, dlst-1,
drh-2, elo-1, emb-8, exc-15, F09E5.3, F17H10.1, F23B12.4, F25E5.8, F26A3.4, F32B5.6, F36A2.3, F37A8.5, F40A3.6, F41C3.2, F41G3.10, F42G2.2, F45E1.4, F46G10.2, F55A11.6, faxc-2, fbp-1, fbxl-1, fshr-1, gcst-1, gdh-1,
glt-1, gob-1, got-1.2, got-2.2, gpd-2, gpd-3, gpx-2, gst-36, gta-1, gyg-1, har-1, hir-1, hlh-11, hpd-1, idhg-2, ifb-2, igeg-1, ipgm-1, ipla-7, itx-1, K02D10.1, K02F3.2, K03A11.5, K05C4.2, K07E3.4,
K11D9.3, kcc-2, klf-1, lbp-6, lec-1, lfe-2, lias-1, mak-1, math-26, math-3, mdh-1, mef-2, mfsc-1, mif-2, mlc-1, mlc-2, mmad-1, mop-25.1, mrpl-22, mxl-3, natc-2, ncr-1, ncs-2, ncx-1, ncx-2,
ndnf-1, nfs-1, nhr-105, nhr-120, nhr-126, nhr-130, nhr-45, nhr-5, nhr-88, nhr-90, nkb-1, oaz-1, pde-6, pdhb-1, pgk-1, pgm-1, pgm-2, pho-4, pkg-2, pmt-1, pnp-1, ppm-2, prk-1, ptr-13, ptr-8,
pxl-1, pyc-1, pyp-1, R07E3.1, R11F4.1, R31.2, ras-2, rskn-2, scav-1, sir-2.2, slc-25A37, slc-5A12, sma-10, snf-3, spig-11, srlf-32, str-176, swt-1, T01E8.1, T02B11.4, T12B3.3, T19D12.2, tax-6, tbc-14, timm-23,
tpi-1, tps-1, tps-2, tric-1B.1, ttr-18, tyr-1, ucr-2.1, ucr-2.2, unk-1, upb-1, vha-6, xbx-5, Y15E3A.4, Y32B12C.5, Y47G6A.5, Y54F10AM.8, Y69A2AR.18, Y70G10A.3, Y71G10AR.4, ZK121.2, ZK1320.9, ZK1321.4, ZK470.2, ZK809.8, ztf-17
